Br140 (Bromodomain-containing protein, 140kD)
Drosophila melanogaster, ChIP-Atlas target genes

Method: ChIP-seq peaks within 1 kb of the transcription start site, averaged over public experiments; at most 1,000 genes are listed

Genes ranked by mean peak score (1000):
ORY, cic, sli, bin3, CG10737, Uba2, Cds, sbb, RpL3, CG6693, CG42663, pyr, Sugb, Sgt, BicD, spir, Men-b, CG6051, mfrn, Gp93, lama, CG46456, Scsalpha2, Dys, spict,
CG5776, dally, rdx, Lk6, Unc-76, CG16903, Lasp, Dab, CG43954, Dyrk2, RpS4, Rm62, Nhe3, nej, scyl, Myc, drl, hang, AnxB11, CG13784, mbl, chrb, Dad, Snoo, robo2,
dap, vimar, CG30156, CG17002, RpL10, mam, RN-tre, Tollo, RhoGAP71E, CG7656, RpL9, Nup154, CG42342, Sesn, RpS26, CG46429, fz, CG6424, CG46315, ena, dar1, Sam-S, CG2865, RpL30, Swip-1,
EMC5, pum, tna, Ntan1, RpS16, CG4294, Tl, mim, CheB42c, Unc-115a, Pgant1, Ppa, chinmo, PAN3, CG32486, Myo31DF, CG6094, Boot, ci, Yeti, salr, mgl, Ac13E, EcR, LRR,
Coq9, CG30496, disco, mod(mdg4), bys, RpS6, hry, N, Lpin, MESR3, Atet, CG8003, CG32066, Prosap, CrebA, CenG1A, pxb, RpS27, Nup37, al, CG32982, ed, RpS15Aa, CG15747, Kdm2,
Trim9, glec, pyd, Pdk1, D2hgdh, Dpit47, CG46385, Adf1, mub, Glut4EF, Gbs-70E, boi, imd, Dp1, rno, mri, CG42238, RpL24, Imp, CG11788, CG10444, Btk, lbk, CG10731, cher,
Df31, salm, Ten-m, CG7156, 14-3-3epsilon, RpL11, Pli, Pep, Fpps, CG7745, Ziz, bi, emc, mRpS23, GEFmeso, CG42697, odd, FER, CG31637, Usp47, DnaJ-1, Mbs, Diap1, tral, sti,
mRpS6, Cip4, E(spl)m3-HLH, Sfp65A, CG13300, Hsp70Bb, Cirl, CG8642, Hers, elm, MED27, RpL41, NaCP60E, ps, CG14657, CG46467, RpL15, CG5953, l(1)G0320, RpS28b, RpL23, Rbfox1, CG13531, numb, Past1,
Thor, klu, nrv1, Doc3, sick, RpL7, Ripalpha, Hydr2, Dyb, DUBAI, Pak3, CG2991, CG10405, sgl, ast, S, cbt, RpS12, Adk2, sty, CG32264, rst, Mob2, arr, Socs36E,
CG17681, CG9171, CycG, CycT, pnt, tsh, caps, prage, shn, CD98hc, puml, TTLL12, Toll-7, spri, kni, Lamp1, Atg13, aux, CG31516, RpL14, Nelf-E, CG12560, Jupiter, CG14710, Eip75B,
mtgo, E23, CG5151, cpo, CG41099, siz, CG10581, Ubi-p63E, Sc2, SCAP, mbc, Nup98-96, frc, Coq4, CG32176, CG6966, MFS17, caly, Lipt1, CG44242, CG42837, pkaap, crp, CG10413, klar,
RpS10b, Karybeta3, vig, rpr, Hrb87F, Cam, B52, Pvr, Vha16-1, aus, spin, Hr3, CG46321, tara, apt, smash, bel, Hex-A, CG31710, tun, Piezo, Acbp1, pan, inv, shg,
cpa, cwo, Mmp2, prtp, mld, oaf, Slh, Osbp, Wdr62, dom, CG30394, CG6959, CG43736, Nrt, noc, sfl, Vps8, CG43658, CG9932, Pgant3, mew, Chc, Pdi, Sarm, Pect,
CG16972, peb, Not1, Nt5c, tacc, Nacalpha, drn, CG31688, vri, Usp15-31, Tctp, SdhC, scrib, Ubx, smp-30, jvl, Syt14, CG9795, CG12290, kst, Xrp1, Fhos, Drsl6, RasGAP1, jing,
P5cr-2, Drat, cv-c, so, CG11791, sqd, rin, chn, Plod, CG33229, msi, Cerk, Khc, CG33017, dnr1, Delta, CG5823, Mekk1, CG6420, CG14244, wgn, Psa, CG42674, zld, CG12402,
RpL37A, RpL37-1, side-V, sra, Fkbp14, Bin1, tkv, cv-2, CG46339, foxo, RpS7, PIG-F, Lon, cora, Pgk, CG30195, CG2852, Bacc, Tet, Frl, CG13484, pAbp, raskol, CG8173, CG43759, Mical,
CG3909, Act42A, AcCoAS, CG42354, CG42353, Aps, plu, Sec24CD, RpS18, CG8908, nkd, SLC5A11, alphaTub84D, Rtnl2, Nup93-1, Clic, eIF3f1, Hr4, nmo, Shrm, Pop4, yuri, srw, gry, CG32276,
CG1316, CG42240, CG31038, smid, SMSr, fng, brm, Arl1, cue, Drak, Klp98A, CG13901, CG13887, stau, Spn55B, CG9743, luna, Maf1, Men, LanB2, lola, PH4alphaEFB, yps, osp, eEF2,
bol, Pde8, PRAS40, puc, E(spl)mbeta-HLH, Lim1, sdk, FBXO11, Ndf, l(2)k01209, Trx2, DPCoAC, CG5180, CG12863, Mettl3, KrT95D, Antp, Doc1, EDTP, CG8026, CG45085, mthl1, SNRPG, cta, Samuel,
tou, sax, l(2)k09913, Slbp, Rpn2, Nop17l, GATAd, pes, D19A, CG7386, CG17746, Bub1, Nin, Cbl, CG5835, osa, ZnT63C, Dsp1, CG9921, CG14968, Ip6k, loco, babos, HmgD, cact,
gro, Cul3, ctp, SNF4Agamma, Incenp, Br140, LeuRS, CG31789, CG17593, dmpd, TAF1B, Invadolysin, SpdS, Calr, Reg-2, RhoGAP93B, Plp, poe, disco-r, CG30016, CG30015, clu, alph, CG8441, spen,
mab-21, Meltrin, CG33635, RhoGAP19D, CG1812, alpha-Man-IIb, bnl, lbl, pdgy, GLS, sigmar, l(2)dtl, CG7879, Tmep, vari, Taf4, Sec61alpha, Daxx, Map205, CG18766, Fic, Exn, Dscam1, CG11537, Alg2,
bab2, Gr97a, CG5521, CG33090, CG31886, mRpS16, fz2, cg, CG7920, brk, Polr2A, CG11699, CG7518, CG44194, CG17327, TM4SF, CAH3, Pits, spz, E(var)3-9, CG11975, Svil, Qsox1, Mef2, CG4676,
fok, bib, Vha68-2, Pde11, Cad87A, CG31211, anchor, Vps60, hfp, cdm, drpr, CG42747, sba, CG7115, CG31141, l(1)G0469, elB, tsr, sei, Spn, Ntf-2, Gclm, CG4374, CG17625, by,
whd, larp, Rpn9, Hmgcr, spg, rod, pygo, Gadd45, CG14450, CG11367, Apc, Ser, CG42394, Ppn, kel, Tsp39D, Taf2, CalpB, Patronin, Gdi, CG33298, udd, aurB, Usp1, Stam,
Cul4, Ulp1, RpL36, Mybbp1A, RalGPS, bur, RpL22, Mcm10, Sap47, CG8814, Ifrd1, Csp, CG11523, rho, rempA, Tspo, RpL38, PlexB, CG18549, step, ome, mtd, Septin1, Mtl, CG5611,
Adk3, SKIP, stx, ras, qm, Srp19, PI31, ADD1, tefu, Hsc70-4, Fili, CG6293, kmr, sog, MED15, CG4297, Sfmbt, CG5439, CG43925, Cals, Arf4, mfas, nsl1, betaTub60D, CHKov1,
trn, heca, Idgf6, FASN1, tup, pros, spi, rogdi, ptc, app, RpS15, CG4927, CG32100, shot, SPoCk, ctrip, rols, Rac2, Myd88, wech, mAcon1, Efa6, Dek, CG43346, CG43345,
Echs1, RpS8, RpS3A, CG15514, CG10600, MFS14, Kr-h1, RpL23A, Prp8, Boh2, CG13177, CG11629, RpL5, Atx2, trbd, scat, dmt, Traf4, FucTB, Sema5c, Rho1, CstF64, CG8414, CG31224, CG13631,
sina, Spec2, Shmt, RpL13A, CG3726, Dph4, lace, Galphaq, CG45086, CG13868, Tnks, Sdc, Sara, RASSF8, wb, eIF5B, armi, CG46463, U4-U6-60K, RtGEF, La, CG7564, dikar, Pdk, CG11360,
tio, kermit, Smyd4-4, SkpB, drongo, Mrp4, CG6454, CG5746, wge, Nipped-A, bbc, Mnt, M6, Glg1, CG42327, rib, mlt, RpL27A, Gs1l, grn, Ubc2, path, Galphai, pll, TfIIA-L,
Alh, CG31955, CG2818, ebi, Snx27, Mzt1, atos, AP-2alpha, ens, trbl, Pino, NFAT, Hel89B, kune, Cul2, CG5199, ush, Smg5, Hmt-1, eIF4A, Hsc70-5, E(Pc), CG8531, Hsdl2, CG32243,
CG11357, meigo, Ugt36A1, Uba1, C1GalTA, rl, cathD, Ero1L, Abl, Alas, lbm, Oatp74D, Tlk, Tfb1, RpS28a, RapGAP1, Rala, Mgat2, Axn, stg, be, aop, Dmtn, Sec61gamma, Mnn1,
CG12237, mor, fdl, RpLP2, Prosalpha6, Paip2, Npc1a, unc-5, Sin3A, Vha13, Nup58, Ogdh, Cpr73D, r2d2, Herp, Fas3, wdn, Vha16-5, Mdh1, Cnot4, Prp39, CG12299, RpL27, corn, par-1,
dlg1, ckn, aPKC, RpL36A, RpL21, Megf8, chic, Psc, smal, ref(2)P, mod, krz, Tim17b, CG9328, Ugt50B3, RpL17, Pdp1, MEP-1, CG30440, btz, Mtpalpha, LanA, ALiX, Pvf3, NKAIN,
shi, B-H2, mib1, edl, Wnt5, Usp7, Syx1A, CG10254, promL, pnut, Cdc14, LanB1, Idh, Kdm5, Tsp26A, CG8306, CG42709, CG34376, CG34288, wdb, CG1907, RpL4, BCAS2, mid, jar,
Kank, CG17600, CG17598, NUCB1, CG1532, cindr, RpL18, Neos, Cdep, lin-52, dsx, CG15771, Bsg, tapas, snRNP-U1-C, gukh, CG3164, rgr, foi, dsd, Tusp, Lnpk, GstO1, CG8468, wit,
RpS30, Rab1, CG9674, CG17834, Awh, Sap-r, Usp32, Rab8, Eno, RpL35A, POLDIP2, Hsp110, CG5535, bocks, CG8312, CG42788, bves, Stt3A, 18w, l(3)05822, comm2, Dlc90F, CG17486, eEF1alpha1, Chd1,
CG11151, Bem46, eya, Srp54k, Pka-R1, Gen, CG3618, CG31145, Best1, w, Oatp30B, uex, RpS17, MTF-1, Letm1, Ir60b, CG11883, dysf, Tom7, Nubpl, CG11334, CG11333, bun, CG13917, eIF3b,
eEF1beta, Sirt1, Psi, Ppcs, DnaJ-H, CG6340, CG32369, bchs, CG33791, CG18170, CG12104, tai, egr, InR, CG2906, CG14764, Rab11, CG40045, BckdhB, pre-mod(mdg4)-Z, pre-mod(mdg4)-T, pre-mod(mdg4)-P, pre-mod(mdg4)-L, pre-mod(mdg4)-K
